GO term: circadian regulation of gene expression
Species: Macaca mulatta
Database: Gene Ontology annotations
Description: Any process that modulates the frequency, rate or extent of gene expression such that an expression pattern recurs with a regularity of approximately 24 hours.
Identifier: GO:0032922
Parent terms: is a circadian rhythm; is a regulation of gene expression
Aspect: biological process
Evidence codes: IBA biological aspect of ancestor; IEA electronic annotation

Genes annotated directly (1):
- CLOCK (clock circadian regulator): involved in, IEA; IBA

Genes annotated directly: involved in, IEA (35):
BMAL1 HDAC1 RORA KMT2A PML KDM8 MYBBP1A MYCBP2 LGR4 SIRT1 RELB TOP1 PPARA GFPT1 ATF4 MC3R NOCT ID2 PER1 KDM2A NR1D1 PPARGC1A BMAL2 HNRNPU PPP1CA
EGR1 NAMPT USP2 NCOA2 HDAC3 HUWE1 OGT NGFR CAVIN3 CSNK1E

Genes annotated directly: involved in, IBA; IEA (9):
BHLHE41, CIART, CRY1, CRY2, NPAS2, NR0B2, NRIP1, PASD1, RAI1

Genes annotated directly: involved in, IBA (4):
BHLHE40, PER2, PER3, PPP1CB
